Organism: Drosophila melanogaster
Source: FlyBase phenotype annotations (phenotypic class, or the anatomical structure affected)

Genes whose perturbation gives this phenotype (6):
- btd (buttonhead): btd<XG> PMID:9070327
- ems (empty spiracles): ems<2> PMID:20045685; ems<2> PMID:7576627; ems<1> PMID:9070327; 1 more
- vnd (ventral nervous system defective): vnd<6> (embryonic stage 12) PMID:17038517; vnd<6> PMID:17038518
- D (Dichaete): D<r8> PMID:10753518
- Dr (Drop): Dr<Δ68> (embryonic stage 12) PMID:16929521; Dr<Δ68> (embryonic stage 12) PMID:17038517; Dr<lacZ-Δ89> (embryonic stage 15) PMID:16929521; 1 more
- lab (labial): lab<14> PMID:11731458; lab<9> PMID:11180806; lab<unspecified> PMID:9521896

Phenotype: embryonic tritocerebrum
Tritocerebrum of the embryonic brain. It is the most posterior of the three supraesophageal neuromeres. It is part of the intercalary segment.
Identifier: FBbt:00001068
Synonyms: embryonic tritocerebral neuromere; neuromere b3
Parent terms: is a embryonic supraesophageal neuromere; is a tritocerebrum; part of embryonic intercalary segment; part of embryonic central brain
